Set: Catel-Manzke syndrome ORPHA:1388
Species: Homo sapiens
Database: Enrichr library Orphanet Augmented 2021
Set type: genes associated with a disease
Resource: http://www.orphadata.org/

Genes (101):
- ABCE1 (ATP binding cassette subfamily E member 1)
- ACTL6A (actin like 6A)
- AIMP1 (aminoacyl tRNA synthetase complex interacting multifunctional protein 1)
- AK6 (adenylate kinase 6)
- ALG5 (ALG5 dolichyl-phosphate beta-glucosyltransferase)
- ASF1A (anti-silencing function 1A histone chaperone)
- ATF1 (activating transcription factor 1)
- BORA (BORA aurora kinase A activator)
- BRIX1 (biogenesis of ribosomes BRX1)
- CAPZA1 (capping actin protein of muscle Z-line subunit alpha 1)
- CCT8 (chaperonin containing TCP1 subunit 8)
- CDC123 (cell division cycle 123)
- CDC23 (cell division cycle 23)
- CENPQ (centromere protein Q)
- CHAC2 (ChaC glutathione specific gamma-glutamylcyclotransferase 2)
- CIAO2A (cytosolic iron-sulfur assembly component 2A)
- CLP1 (cleavage factor polyribonucleotide kinase subunit 1)
- COMMD8 (COMM domain containing 8)
- COPB1 (coat protein complex I subunit beta 1)
- CPSF3 (cleavage and polyadenylation specific factor 3)
- DPM1 (dolichyl-phosphate mannosyltransferase subunit 1, catalytic)
- DUSP12 (dual specificity phosphatase 12)
- EIF2A (eukaryotic translation initiation factor 2A)
- EIF3M (eukaryotic translation initiation factor 3 subunit M)
- EXOSC8 (exosome component 8)
- FASTKD3 (FASTK mitochondrial RNA regulator 3)
- GON7 (GON7 subunit of KEOPS complex)
- GPN1 (GPN-loop GTPase 1)
- GPN3 (GPN-loop GTPase 3)
- HAUS1 (HAUS augmin like complex subunit 1)
- INTS13 (integrator complex subunit 13)
- INTS14 (integrator complex subunit 14)
- KATNA1 (katanin catalytic subunit A1)
- LRR1 (leucine rich repeat protein 1)
- LSM6 (LSM6 homolog, U6 small nuclear RNA and mRNA degradation associated)
- LTV1 (LTV1 ribosome biogenesis factor)
- LYPLA1 (lysophospholipase 1)
- MAGOHB (mago homolog B, exon junction complex subunit)
- MAIP1 (matrix AAA peptidase interacting protein 1)
- METTL18 (methyltransferase 18, RPL3 N3(tau)-histidine)
- METTL23 (methyltransferase 23, arginine)
- MIS12 (MIS12 kinetochore complex component)
- MMADHC (metabolism of cobalamin associated D)
- MRPL13 (mitochondrial ribosomal protein L13)
- MRPL32 (mitochondrial ribosomal protein L32)
- MRPL39 (mitochondrial ribosomal protein L39)
- MRPS31 (mitochondrial ribosomal protein S31)
- MTERF3 (mitochondrial transcription termination factor 3)
- NEDD1 (NEDD1 gamma-tubulin ring complex targeting factor)
- NIFK (nucleolar protein interacting with the FHA domain of MKI67)
- NIP7 (nucleolar pre-rRNA processing protein NIP7)
- NOC3L (NOC3 like DNA replication regulator)
- NOL11 (nucleolar protein 11)
- NUP37 (nucleoporin 37)
- NUP54 (nucleoporin 54)
- NXT2 (nuclear transport factor 2 like export factor 2)
- ORC5 (origin recognition complex subunit 5)
- OSTC (oligosaccharyltransferase complex non-catalytic subunit)
- OXSM (3-oxoacyl-ACP synthase, mitochondrial)
- PAK1IP1 (PAK1 interacting protein 1)
- PEX3 (peroxisomal biogenesis factor 3)
- POC5 (POC5 centriolar protein)
- POLR1F (RNA polymerase I subunit F)
- PRELID3B (PRELI domain containing 3B)
- PSMA1 (proteasome 20S subunit alpha 1)
- PSMA2 (proteasome 20S subunit alpha 2)
- PSMA3 (proteasome 20S subunit alpha 3)
- PSMA4 (proteasome 20S subunit alpha 4)
- PSMA5 (proteasome 20S subunit alpha 5)
- PUS3 (pseudouridine synthase 3)
- RBIS (ribosomal biogenesis factor)
- RECQL (RecQ like helicase)
- RIOK1 (RIO kinase 1)
- RIOK2 (RIO kinase 2)
- RPF1 (ribosome production factor 1 homolog)
- RWDD3 (RWD domain containing 3)
- SAAL1 (serum amyloid A like 1)
- SELENOF (selenoprotein F)
- SF3B6 (splicing factor 3b subunit 6)
- SNRNP40 (small nuclear ribonucleoprotein U5 subunit 40)
- SNRPB2 (small nuclear ribonucleoprotein polypeptide B2)
- TAF1A (TATA-box binding protein associated factor, RNA polymerase I subunit A)
- TEX30 (testis expressed 30)
- TFB2M (transcription factor B2, mitochondrial)
- TGDS (TDP-glucose 4,6-dehydratase)
- THAP1 (THAP domain containing 1)
- TMA16 (translation machinery associated 16 homolog)
- TMEM126A (transmembrane protein 126A)
- TMEM126B (transmembrane protein 126B)
- TMEM267 (transmembrane protein 267)
- TMX1 (thioredoxin related transmembrane protein 1)
- TRIAP1 (TP53 regulated inhibitor of apoptosis 1)
- TRMT10A (tRNA methyltransferase 10A)
- TRMT10C (tRNA methyltransferase 10C, mitochondrial RNase P subunit)
- TTC27 (tetratricopeptide repeat domain 27)
- TXNDC9 (thioredoxin domain containing 9)
- UCHL3 (ubiquitin C-terminal hydrolase L3)
- XRCC4 (X-ray repair cross complementing 4)
- YEATS4 (YEATS domain containing 4)
- ZCCHC10 (zinc finger CCHC-type containing 10)
- ZUP1 (zinc finger containing ubiquitin peptidase 1)
